vestibular reflex
Canis lupus familiaris, Gene Ontology annotations

A reflex process in which a response to an angular or linear acceleration stimulus begins with an afferent nerve impulse from a receptor in the inner ear and ends with the compensatory action of eye muscles. Signaling never reaches a level of consciousness.

Identifier: GO:0060005
Parent terms: is a reflex
Aspect: biological process
Evidence codes: IBA biological aspect of ancestor; IEA electronic annotation

Genes annotated directly (2):
- TMC1 (transmembrane channel like 1): involved in, IBA; IEA
- TMC2 (transmembrane channel like 2): involved in, IBA; IEA
